Set: PMC11125855__F3
Species: Homo sapiens
Database: Harmonizome dataset PFOCR Pathway Figure Associations 2024
Description: Inhibition of DNA-sensing pathways by KSHV viral proteins (Pathway Figure Optical Character Recognition, )
Study: PMC11125855
Link: https://pfocr.wikipathways.org/figures/PMC11125855__F3.html
Set type: pathway
Association: protein-pathway associations extracted from figures in published literature
Measurement: association by literature curation

Genes (8):
IRF7, CARD9, RAD50, MRE11, IRF3, CGAS, AIM2, IFI16
